# GOMF_OXIDOREDUCTASE_ACTIVITY_ACTING_ON_PAIRED_DONORS_WITH_INCORPORATION_OR_REDUCTION_OF_MOLECULAR_OXYGEN_REDUCED_PTERIDINE_AS_ONE_DONOR_AND_INCORPORATION_OF_ONE_ATOM_OF_OXYGEN

Organism: Homo sapiens
Source: MSigDB 2026.2.Hs, GO molecular function

oxidoreductase activity, acting on paired donors, with incorporation or reduction of molecular oxygen, reduced pteridine as one donor, and incorporation of one atom of oxygen

Members (6):
TPH2, TPH1, PCBD1, AGMO, PAH, TH

Exact source: GO:0016714
